# schizoaffective disorder

Organism: Drosophila melanogaster
Source: Alliance of Genome Resources disease annotations
Evidence codes: IEA electronic annotation

A psychotic disorder that is characterized by recurring episodes of mood fluctuations and a loss of contact with reality.

Associated genes (2):
- GluRIB (Glutamate receptor IB): implicated via orthology, IEA based on Gria1 (Mmu)
- GluRIA (Glutamate receptor IA): implicated via orthology, IEA based on Gria1 (Mmu)

Identifier: DOID:5418
Synonyms: schizoaffective disorders
Parent terms: is a psychotic disorder; is a Psychotic Affective Disorders
